Organism: Homo sapiens
Source: Enrichr library Rare Diseases GeneRIF Gene Lists
Set type: genes associated with a disease
Resource: https://www.ncbi.nlm.nih.gov/gene/about-generif

Genes (11):
- CAMKMT (calmodulin-lysine N-methyltransferase)
- CALM1 (calmodulin 1)
- SLC9A7 (solute carrier family 9 member A7)
- SLC3A1 (solute carrier family 3 member 1)
- SLC7A10 (solute carrier family 7 member 10)
- VDR (vitamin D receptor)
- SLC1A5 (solute carrier family 1 member 5)
- PREPL (prolyl endopeptidase like)
- HSP90AA1 (heat shock protein 90 alpha family class A member 1)
- DCXR (dicarbonyl and L-xylulose reductase)
- SLC7A9 (solute carrier family 7 member 9)

Gene set: Cystinuria
